regulation of luteinizing hormone secretion
Danio rerio, Gene Ontology annotations

Any process that modulates the frequency, rate or extent of the regulated release of luteinizing hormone.

Identifier: GO:0033684
Parent terms: is a regulation of gonadotropin secretion
Regulates: regulates luteinizing hormone secretion
Aspect: biological process
Evidence codes: IMP mutant phenotype

Genes annotated directly (1):
- cckbrb (cholecystokinin B receptor b): acts upstream of or within, IMP PMID:39717899
